Gene list: norethindrone CTD 00006418
Species: Homo sapiens
Database: Enrichr library DSigDB
Set type: genes related to a drug: targets, kinase assay hits, perturbation signatures and literature links
Resource: http://tanlab.ucdenver.edu/DSigDB/DSigDBv1.0/

Genes (25):
NR3C1 FASN BGLAP F7 ABCB11 AKR1C3 SERPINC1 H2AX PGR FGB NFE2L2 AKR1C1 MAPT FGG PROC TP53 SERPINE1 PLG ESR1 AR ABCB1 SLC22A2 F10 FGA VEGFA
